# glycosphingolipid metabolic process

Organism: Danio rerio
Source: Gene Ontology annotations
Aspect: biological process
Evidence codes: IDA direct assay

The chemical reactions and pathways involving glycosphingolipids, any compound with residues of sphingoid and at least one monosaccharide.

Genes annotated directly (1):
- smpd5 (sphingomyelin phosphodiesterase 5): acts upstream of or within, IDA PMID:19429680

Further genes annotated to more specific terms (17):
aldh5a1, b4galnt1b, b4galt5, gal3st1b, galca, galcb, gba1, gba2, gla, neu3.1, neu3.3, neu3.5, neu4, st3gal1l, st3gal2, st6galnac5a, st6galnac5b

Identifier: GO:0006687
Synonyms: glycosphingolipid metabolism
Parent terms: is a glycolipid metabolic process; is a sphingolipid metabolic process
Child terms with annotated genes: ganglioside metabolic process (10); glycosylceramide metabolic process (6); glycosphingolipid biosynthetic process (7); glycosphingolipid catabolic process (6)
